Gene list: mortality
Species: Homo sapiens
Database: Harmonizome dataset GAD Gene-Disease Associations
Description: Is the quantification of the number of deaths is a population. (Experimental Factor Ontology, EFO_0004352)
Set type: disease
Association: gene-disease associations curated from genetic association studies
Measurement: genetic association by data aggregation from genome-wide association and other genetic association studies

Genes (14):
ADAMTS12, ALDH1L1, CMTM7, GABRG1, GAS2, GDAP2, GPM6A, HECTD4, IFRD1, KDM1A, OR4Q3, OTUD7A, PARVA, SEMA5A
